Phenotype: Onychogryphosis of fingernail
Species: Homo sapiens
Database: Human Phenotype Ontology gene annotations
Description: Thickened fingernails.
Identifier: HP:0040036
Synonyms: Overgrowth and curving of fingernail
Parent terms: is a Onychogryphosis

Genes with this phenotype in their diseases (9):
- COL7A1 (collagen type VII alpha 1 chain): Localized dystrophic epidermolysis bullosa, nails only (ORPHA:158676, frequent)
- DVL1 (dishevelled segment polarity protein 1): Autosomal dominant Robinow syndrome (ORPHA:3107, occasional)
- DVL3 (dishevelled segment polarity protein 3): Autosomal dominant Robinow syndrome (ORPHA:3107, occasional)
- FZD2 (frizzled class receptor 2): Autosomal dominant Robinow syndrome (ORPHA:3107, occasional)
- KRT16 (keratin 16): Pachyonychia congenita (ORPHA:2309, frequent)
- KRT17 (keratin 17): Pachyonychia congenita (ORPHA:2309, frequent)
- KRT6A (keratin 6A): Pachyonychia congenita (ORPHA:2309, frequent)
- KRT6B (keratin 6B): Pachyonychia congenita (ORPHA:2309, frequent)
- WNT5A (Wnt family member 5A): Autosomal dominant Robinow syndrome (ORPHA:3107, occasional)
